# CDK13 (cyclin dependent kinase 13)

Organism: Homo sapiens
Source: KEA3, HIPPIE library
Content: binding partners from HIPPIE

Interacting proteins (62):
- ALK (ALK receptor tyrosine kinase)
- ARRB2 (arrestin beta 2)
- BARD1 (BRCA1 associated RING domain 1)
- C1QBP (complement C1q binding protein)
- CCNK (cyclin K)
- CCT3 (chaperonin containing TCP1 subunit 3)
- CDC37 (cell division cycle 37, HSP90 cochaperone)
- CDK1 (cyclin dependent kinase 1)
- CDK12 (cyclin dependent kinase 12)
- CDK2 (cyclin dependent kinase 2)
- CDK4 (cyclin dependent kinase 4)
- CHMP5 (charged multivesicular body protein 5)
- CHMP6 (charged multivesicular body protein 6)
- DSTYK (dual serine/threonine and tyrosine protein kinase)
- DYNC2I2 (dynein 2 intermediate chain 2)
- EDRF1 (erythroid differentiation regulatory factor 1)
- EEF2 (eukaryotic translation elongation factor 2)
- EFTUD2 (elongation factor Tu GTP binding domain containing 2)
- EGFR (epidermal growth factor receptor)
- ESR2 (estrogen receptor 2)
- FBXO11 (F-box protein 11)
- FBXO44 (F-box protein 44)
- FKBP5 (FKBP prolyl isomerase 5)
- GNB2 (G protein subunit beta 2)
- HEXIM1 (HEXIM P-TEFb complex subunit 1)
- HNRNPL (heterogeneous nuclear ribonucleoprotein L)
- HSD17B8 (hydroxysteroid 17-beta dehydrogenase 8)
- HSP90AA1 (heat shock protein 90 alpha family class A member 1)
- HSP90AB1 (heat shock protein 90 alpha family class B member 1)
- IKBKG (inhibitor of nuclear factor kappa B kinase regulatory subunit gamma)
- JPH4 (junctophilin 4)
- KEAP1 (kelch like ECH associated protein 1)
- LARP7 (La ribonucleoprotein 7, transcriptional regulator)
- LNX1 (ligand of numb-protein X 1)
- MAPK14 (mitogen-activated protein kinase 14)
- MKI67 (marker of proliferation Ki-67)
- MTA3 (metastasis associated 1 family member 3)
- NEK3 (NIMA related kinase 3)
- NSUN5 (NOP2/Sun RNA methyltransferase 5)
- NTRK1 (neurotrophic receptor tyrosine kinase 1)
- PALD1 (phosphatase domain containing paladin 1)
- PLS1 (plastin 1)
- PPM1B (protein phosphatase, Mg2+/Mn2+ dependent 1B)
- PRPF3 (pre-mRNA processing factor 3)
- PRPF40A (pre-mRNA processing factor 40A)
- RB1 (RB transcriptional corepressor 1)
- SPSB3 (splA/ryanodine receptor domain and SOCS box containing 3)
- SRPK2 (SRSF protein kinase 2)
- SUMO1 (small ubiquitin like modifier 1)
- TERF1 (telomeric repeat binding factor 1)
- TERF2 (telomeric repeat binding factor 2)
- TRIM25 (tripartite motif containing 25)
- TTC9C (tetratricopeptide repeat domain 9C)
- TUBA1A (tubulin alpha 1a)
- TUBA1C (tubulin alpha 1c)
- TUBA4A (tubulin alpha 4a)
- TUBB3 (tubulin beta 3 class III)
- TUBB4A (tubulin beta 4A class IVa)
- TUBB4B (tubulin beta 4B class IVb)
- TUBB8 (tubulin beta 8 class VIII)
- WDR46 (WD repeat domain 46)
- ZNF2 (zinc finger protein 2)
